GO term: monoatomic cation transmembrane transporter activity
Species: Bos taurus
Database: Gene Ontology annotations
Description: Enables the transfer of cation from one side of a membrane to the other.
Identifier: GO:0008324
Synonyms: transmembrane cation transporter activity
Parent terms: is a monoatomic ion transmembrane transporter activity
Child terms with annotated genes: monoatomic cation channel activity (305); proton transmembrane transporter activity (149); solute:monoatomic cation symporter activity (88); ATPase-coupled monoatomic cation transmembrane transporter activity (46); metal ion transmembrane transporter activity (382); amino acid:monoatomic cation antiporter activity (4)
Aspect: molecular function
Further genes annotated only to more specific terms: 534
Evidence codes: IEA electronic annotation

Genes annotated directly: enables, IEA (23):
SLC30A5, SLC30A3, SLC30A10, SLC30A9, SLC30A4, SLC41A2, MCOLN3, SLC30A2, MCOLN1, SLC30A8, SLC30A7, TRPM1, SLC29A4, TRPM7, SLC41A1, ROMO1, SLC5A4, MCOLN2, SLC5A1, SLC41A3, SLC30A1, SLC30A6, TRPM6
